Organism: Danio rerio
Source: ZFIN single-gene phenotypes, by affected structure or process
Aspect: zebrafish anatomy

Genes whose perturbation gives this phenotype (1):
- pkd2 (polycystic kidney disease 2): (dilated) pkd2<hu2173/hu2173>; li1Tg ZDB-PUB-200111-1

Phenotype: posteromedial glomerulus
Glomerulus located between ventromedial and medial olfactory bulb surfaces. The mpG is generally  elongated and innervated by a single thick axon.
Identifier: ZFA:0005684
Synonyms: mpG
Parent terms: is a olfactory bulb glomerulus; part of medial zone olfactory bulb
